Organism: Homo sapiens
Source: DisGeNET, all sources
Class: Disease or Syndrome

Score 0.3 or more (7):
ACTA1 NEB TPM2 TPM3 KLHL41 MYPN KBTBD13

Disease: Nemaline Myopathy, Childhood Onset
UMLS: C0546125
